Organism: Schizosaccharomyces pombe
Source: Gene Ontology annotations
Aspect: cellular component
Evidence codes: IDA direct assay; IEA electronic annotation; NAS non-traceable author statement

Genes annotated directly (2):
- slx1 (structure-specific endonuclease catalytic subunit Slx1): part of, NAS PMID:14528010; IDA PMID:16467377; IEA
- slx4 (structure-specific endonuclease subunit Slx4): part of, NAS PMID:14528010; IDA PMID:16467377; IEA

GO term: Slx1-Slx4 complex
A heterodimeric protein complex that possesses an endonuclease activity that specifically cleaves certain types of branched DNA structures; because such structures often form during the replication ribosomal DNA (rDNA) repeats, the complex plays a role in the maintenance of rDNA. The subunits are known as Slx1 and Slx 4 in budding and fission yeasts, and are conserved in eukaryotes.
Identifier: GO:0033557
Parent terms: is a nuclear protein-containing complex; part of nuclear chromosome
